Organism: Gallus gallus
Source: Gene Ontology annotations
Aspect: cellular component
Further genes annotated only to more specific terms: 2814
Evidence codes: IEA electronic annotation

Genes annotated directly: located in, IEA (4):
- ARSH (arylsulfatase family, member H)
- TXNDC5 (thioredoxin domain containing 5)
- TRAP1 (TNF receptor associated protein 1)
- ARSD (arylsulfatase D)

GO term: intracellular organelle lumen
An organelle lumen that is part of an intracellular organelle.
Identifier: GO:0070013
Parent terms: is a organelle lumen; part of intracellular organelle
Child terms with annotated genes: mitochondrial matrix (297); vacuolar lumen (16); endoplasmic reticulum lumen (64); Golgi lumen (9); endosome lumen (6); microbody lumen (17); organelle envelope lumen (63); nuclear lumen (2371); cytoplasmic vesicle lumen (12); endosomal intralumenal vesicle lumen (1)
